Phenotype: X ray resistance: normal
Species: Saccharomyces cerevisiae S288C
Database: Saccharomyces Genome Database phenotype annotations
Description: The level of resistance to X ray exposure.

Genes whose perturbation gives this phenotype (4):
- MAG1 (DNA-3-methyladenine glycosylase II): reduction of function, classical genetics PMID:195865
- MET18 (Met18p): reduction of function, classical genetics PMID:195865
- MMS1 (Mms1p): reduction of function, classical genetics PMID:195865
- MMS4 (Mms4p): reduction of function, classical genetics PMID:195865
